Keratan sulfate degradation
Homo sapiens, Harmonizome dataset Reactome Pathways 2024

Link: https://reactome.org/PathwayBrowser/#/R-HSA-2022857
Set type: pathway
Association: protein-pathway associations from curated pathways
Measurement: association by literature curation

Genes (15):
GLB1 HEXB LUM ACAN GNS OMD GLB1L2 OGN PRELP GLB1L FMOD GALNS GLB1L3 HEXA KERA
